Signature: Breast_Harvell08_10genes
Species: Homo sapiens
Database: GeneSigDB
Description: Supplemental Table 3B  TAM ?E-like? agonist genes whose expression change with treatment
Tissue: Breast
Study organism: Human
Platform: affy_U133Plus2
Source paper: PMID 18338247, SuppTable3B1

Genes (9):
NR2F1, CORO1A, ADAMTS2, CCL5, CLDN11, TENT5A, MUCL1, EREG, CPM
